# Epithelial Progenitor cell:Breast

Organism: Homo sapiens
Source: Enrichr library CellMarker Augmented 2021
Set type: marker genes of a cell type
Resource: http://biocc.hrbmu.edu.cn/CellMarker/

Genes (101):
- ABCC3 (ATP binding cassette subfamily C member 3)
- ADGRF4 (adhesion G protein-coupled receptor F4)
- AGR2 (anterior gradient 2, protein disulphide isomerase family member)
- AHR (aryl hydrocarbon receptor)
- ANXA1 (annexin A1)
- ANXA2 (annexin A2)
- ANXA3 (annexin A3)
- ANXA8 (annexin A8)
- AP1M2 (adaptor related protein complex 1 subunit mu 2)
- ARHGEF35 (Rho guanine nucleotide exchange factor 35)
- ARHGEF5 (Rho guanine nucleotide exchange factor 5)
- B3GNT3 (UDP-GlcNAc:betaGal beta-1,3-N-acetylglucosaminyltransferase 3)
- C19orf33 (chromosome 19 open reading frame 33)
- C1orf116 (chromosome 1 open reading frame 116)
- CAPG (capping actin protein, gelsolin like)
- CD24 (CD24 molecule)
- CD44 (CD44 molecule (IN blood group))
- CDC50B (cell division cycle 50 P4-ATPase accessory subunit B)
- CDCP1 (CUB domain containing protein 1)
- CEACAM6 (CEA cell adhesion molecule 6)
- CLDN4 (claudin 4)
- COL17A1 (collagen type XVII alpha 1 chain)
- COXFA4L3 (cytochrome c oxidase associated subunit FA4L3)
- CXCL1 (C-X-C motif chemokine ligand 1)
- EHF (ETS homologous factor)
- ELF3 (E74 like ETS transcription factor 3)
- EVPL (envoplakin)
- EZR (ezrin)
- FGFBP1 (fibroblast growth factor binding protein 1)
- FOSL2 (FOS like 2, AP-1 transcription factor subunit)
- FXYD3 (FXYD domain containing ion transport regulator 3)
- GALNT3 (polypeptide N-acetylgalactosaminyltransferase 3)
- GBP3 (guanylate binding protein 3)
- GJB3 (gap junction protein beta 3)
- GJB4 (gap junction protein beta 4)
- GJB5 (gap junction protein beta 5)
- GPR39 (G protein-coupled receptor 39)
- IL18 (interleukin 18)
- ITGB6 (integrin subunit beta 6)
- KLF4 (KLF transcription factor 4)
- KLF5 (KLF transcription factor 5)
- KRT15 (keratin 15)
- KRT16 (keratin 16)
- KRT17 (keratin 17)
- KRT23 (keratin 23)
- KRT5 (keratin 5)
- KRT6A (keratin 6A)
- KRT6B (keratin 6B)
- KRT7 (keratin 7)
- KRT80 (keratin 80)
- LAMB3 (laminin subunit beta 3)
- LAMC2 (laminin subunit gamma 2)
- LCN2 (lipocalin 2)
- LGALS3 (galectin 3)
- MALL (mal, T cell differentiation protein like)
- MISP (mitotic spindle positioning)
- MST1R (macrophage stimulating 1 receptor)
- MUC1 (mucin 1, cell surface associated)
- MVP (major vault protein)
- MYOF (myoferlin)
- NSUN7 (NOP2/Sun RNA methyltransferase family member 7)
- PADI1 (peptidyl arginine deiminase 1)
- PDZK1IP1 (PDZK1 interacting protein 1)
- PI3 (peptidase inhibitor 3)
- PKP3 (plakophilin 3)
- PLBD1 (phospholipase B domain containing 1)
- PLEK2 (pleckstrin 2)
- PLP2 (proteolipid protein 2)
- PRSS22 (serine protease 22)
- RAB25 (RAB25, member RAS oncogene family)
- RAB27B (RAB27B, member RAS oncogene family)
- RBM47 (RNA binding motif protein 47)
- S100A10 (S100 calcium binding protein A10)
- S100A11 (S100 calcium binding protein A11)
- S100A14 (S100 calcium binding protein A14)
- S100A6 (S100 calcium binding protein A6)
- SACK1B (scaffolding CK1 anchoring protein B)
- SCEL (sciellin)
- SCNN1A (sodium channel epithelial 1 subunit alpha)
- SDR16C5 (short chain dehydrogenase/reductase family 16C member 5)
- SDR42E1 (short chain dehydrogenase/reductase family 42E, member 1)
- SEMA4B (semaphorin 4B)
- SERPINB3 (serpin family B member 3)
- SERPINB5 (serpin family B member 5)
- SFN (stratifin)
- SLC28A3 (solute carrier family 28 member 3)
- SLPI (secretory leukocyte peptidase inhibitor)
- SPINT1 (serine peptidase inhibitor, Kunitz type 1)
- SPRR1B (small proline rich protein 1B)
- ST14 (ST14 transmembrane serine protease matriptase)
- SYT8 (synaptotagmin 8)
- TACSTD2 (tumor associated calcium signal transducer 2)
- TCN1 (transcobalamin 1)
- TGFA (transforming growth factor alpha)
- TGFBI (transforming growth factor beta induced)
- TNFAIP2 (TNF alpha induced protein 2)
- TNS4 (tensin 4)
- TRIM29 (tripartite motif containing 29)
- TSPAN1 (tetraspanin 1)
- TTC22 (tetratricopeptide repeat domain 22)
- ZFP36L1 (ZFP36 like 1 zinc finger CCCH-type)
